Transcription factor: Ibf2 (Insulator binding factor 2)
Organism: Drosophila melanogaster
Source: TFLink, small- and large-scale evidence

Targets (1132):
14-3-3epsilon, Abd-B, abitram, Abl, Abp1, Acbp3, Acsl, Acsl-RA, Acsx1R, Acsx2, Act42A, Actn3, ACXD, Acyp, Adar, Afg3l2, Agpat3, Agpat4, agt, aKap4, Ald1, Aldh-III, Aldh-III-RE, Aldh-III-RI, alien,
Alms1a, alph, alph-RE, alpha-Man-Ia, alphaKap4, Amph, ana, Ance, Anp, Apl, Appl, Aps, aqz, Argk2, Argp, ari-1, Arl4, Arms, Arp1, Arp5, arr, Art4, Arts, Asator, asl,
ASPP, Atac3, Atf-2, Atg16, Atg18b, Atg4b, atms, Atox1, ATP6AP2, Atpalpha, ATPsynC, ave, baf, bam, bark, bbx, bcd, BcDNA.GH08385, betaTub97EF, BG:DS00941.11, BHD, BI-1, blot, blot-RB, blot-RC,
blw, Bmcp, BOD1, Boot, BORCS7, BoYb, brn, bt, bt-RA, bug, bun, bwa, Bx, c11.1, CAHbeta, CalpA, CaMKII, Camp, Camta, Cap-G, capu, Ccdc114, CCT8, CD98hc, Cda5,
Cdc14, Cdc7, Cdk4, ced-6, cerv, Cftr, CG10011, CG10026, CG10077, CG10171, CG10177, CG10232, CG10283, CG10283-RB, CG10332, CG10340, CG10494, CG10512, CG10512-RA, CG10600, CG10602, CG10737, CG10854, CG10931, CG10936,
CG10947, CG10959, CG11030, CG11050, CG11138-RC, CG11360, CG11523, CG11608, CG11608-RA, CG11617, CG11714, CG11815, CG11828, CG11983, CG12054, CG12065, CG12075, CG12159, CG12159-RA, CG12395, CG12520, CG12547, CG12617, CG12617-RA, CG12772-RA,
CG12974, CG12986, CG13001, CG13086, CG13165-RA, CG13170, CG13170-RA, CG13284, CG13284-RB, CG13312, CG13312-RA, CG13326, CG13365, CG13445, CG13445-RA, CG13501, CG13603, CG13689, CG13800-RA, CG13893, CG13896, CG13912, CG13917, CG13949, CG14186,
CG14196, CG14321, CG14321-RA, CG14355, CG14359-RA, CG14414, CG14762, CG14762-RA, CG14795, CG14810, CG14829, CG14860, CG14893, CG14903, CG14929-RA, CG14932, CG14932-RB, CG14966, CG14990, CG14990-RA, CG15025, CG15213, CG15246, CG15279, CG15306,
CG1532, CG15390, CG15435, CG15460-RB, CG15460-RC, CG15517, CG15536, CG15544, CG15609-RE, CG15653, CG15653-RA, CG15742, CG15742-RC, CG15744-RA, CG1575, CG1607, CG1648, CG16736, CG16736-RA, CG1674, CG1677, CG16888, CG17207, CG17230, CG17327,
CG17370-RC, CG17375, CG17375-RA, CG17544, CG17562, CG17599-RA, CG17681, CG17681-RA, CG17855, CG18065-RA, CG18259, CG18343, CG1847, CG18528, CG1951, CG2006, CG2017, CG2059, CG2063, CG2162, CG2201, CG2225, CG2246, CG2321, CG2909,
CG2921, CG2924, CG30076, CG3009, CG30103, CG30289, CG30349, CG30380, CG30387-RG, CG30428, CG31033-RB, CG31033-RE, CG31036, CG31041, CG31041-RA, CG31098, CG31279, CG31279-RB, CG31342, CG31612, CG31619-RB, CG31637, CG3164, CG31689, CG31798,
CG31810, CG31909, CG31928, CG32019-RC, CG32019-RD, CG32024, CG32104, CG32104-RB, CG32107, CG32107-RA, CG32158-RE, CG32164-RA, CG32194, CG32195, CG32195-RA, CG3226, CG32263-RA, CG32264, CG32264-RB, CG32264-RE, CG32264-RF, CG32306-RD, CG32373, CG32440, CG3253,
CG32647, CG32717-RA, CG32782-RC, CG32812, CG3294, CG33047, CG33093, CG33111, CG33171-RE, CG33177, CG33232-RA, CG33272, CG3335, CG33465, CG33465-RB, CG33515-RA, CG3358, CG33626, CG33775, CG33792, CG33958, CG34002, CG34002-RA, CG34005, CG34005-RA,
CG34005-RB, CG34033, CG34033-RA, CG34039-RA, CG34054, CG34054-RA, CG34132, CG34133, CG34174, CG34244, CG34317-RA, CG34345, CG3609, CG3626, CG3698, CG3726, CG3748, CG3808, CG4041, CG4049, CG42260, CG42260-RA, CG42268, CG42313-RA, CG42353,
CG42354, CG42388-RF, CG42495, CG42500, CG42514, CG42534, CG42680, CG4269, CG42700, CG42806-RB, CG42832, CG42833, CG42833-RA, CG4293, CG43072-RA, CG43155, CG43229, CG43316, CG43658, CG43737, CG43844, CG44194, CG4459, CG45049, CG45067,
CG45086, CG46307, CG46311, CG46312, CG4822, CG4860, CG4927, CG4970, CG5001, CG5149, CG5180, CG5273, CG5340, CG5346, CG5445, CG5535, CG5558, CG5674, CG5676, CG5758, CG5767, CG5790, CG5808, CG5823, CG5877,
CG5916, CG5973, CG6040, CG6106, CG6154, CG6195, CG6293, CG6421, CG6429, CG6465, CG6470, CG6479, CG6602, CG6788, CG6878, CG6885, CG6961, CG7011, CG7156, CG7208, CG7341, CG7367, CG7408, CG7509, CG7518,
CG7523, CG7692, CG7707, CG7745, CG7755, CG7785, CG7857, CG7906, CG7950, CG7987, CG8173, CG8197, CG8326, CG8441, CG8478, CG8569, CG8677, CG8765, CG8818, CG8861, CG8927, CG9018, CG9030, CG9044, CG9068,
CG9098, CG9216, CG9288, CG9304, CG9328, CG9380, CG9399, CG9485, CG9599, CG9626, CG9798, CG9902, CG9948, CG9988, Chchd3, CheB93a, CheB93b, CheB93b-RA, cher, Chmp1, chn, cib, cic, cindr, CkIIalpha-i3,
Cks30A, Claspin, CLIP-190, clu, Cluap1, cnc, cno, Cnx99A, comt, cos, COX5B, cpa, cpo, CrebB, crp, Crtc, Csp, cu, Cul1, CycT, Cyp12b2, Cyp40, Cyp4e2, Cyp6a16, D1,
dap, dbr, dco, Dera, Desat1, Dg, dgrn, DhpD, Dhx15, Diap2, DIP1, DIP1-RB, Dlg5, Dlic, dmt, dnc, dnt, dob, dos, DPCoAC, Dph2, dpr18, Dpy-30L1, dre4, Drp1,
Dsp1, Duba, DUBAI, Dyb, Dyb-RC, Dyrk2, E(bx), e(y)3, Eaf, Eaf6, eag, ec, eco, Edem1, EDTP, eEF1delta, eEF2, Egfr, Eglp1, Eh, Ehbp1, eIF4E6, eIF4G2, eIF5, Ekar,
EMC3, EndoB, ens, ens-RA, Eo, Ero1L, Esyt2, Evi5, exd, Exn, ey, fal, Fam92, Fas1, FASN1, fax, fbl, fdl, FeCH, Fer3, Fim, Fim-RC, Fim-RD, fipi, Fkbp59,
for, Fpps, FRG1, frtz, fs(1)h, fs(1)M3, Fuca, Gabat, Gale, galectin, galectin-RA, Galphaq, Galphas, Gbeta76C, Gclc, GCS2alpha, Gdap2, Gef26-RC, geminin, Gip, GlcT, Gnf1, gny, goe, gol,
Gp150, Gp150-RC, Gp93, Gpat4, Gprk2, grh, grnd, Gs1, GstD11, GstE1, GstE10, GstE11, gudu, gus, GXIVsPLA2, Gyc76C, Hacd2, Hacl, hbs, hbs-RB, Hcf, HERC2, Hers, Hgsnat, Hibch,
His1:CG33801, His3, His4:CG31611, HisRS, Hml, Hnf4, HP5, HP5-RB, Hs6st, Hsp70Bbb, htk, hts, Ibf1, Ibf2, Icmt, ics, IFT52, IleRS-m, IM18, Imp, inc, Indy, Ing3, InR, Inx5,
Ir60b, Irk3, Itpr, jagn, jb, jet, jet-RA, Jhbp4, Jhe2, Jheh2, jigr1, jing, Jon25Bi, jp, Keap1, kipf, kis, kis-RA, kis-RC, klar, Klc, KrT95D, kug, kuk, kuk-RB,
l(1)G0004, l(1)G0289, l(2)k04810, l(2)k09022, l(2)SH0834, l(3)80Fg, l(3)82Fd-RB, l(3)82Fd-RG, l(3)82Fd-RJ, l(3)82Fd-RM, l(3)82Fd-RN, l(3)82Fd-RQ, Lac, lace, LanB1, LanB2, lark, lectin-28C, Letm1, lin, lin-28, Lis-1, Lk6, Lnk, lobo,
loqs, lost, lqf, Lrch, Lsm10, Lsm10-RA, LSm3, lsn, LTV1, lwr, Maf1, Marcal1, Mcm7, MCU, mdy, MED14, MED25, Megf8, mei-P22, mei-S332, mei-W68, melt, Membrin, Men-b, MESR6,
MetRS, MetRS-m, Mettl3, mew, Mfe2, mfr, mfrn, MFS3, Mgstl, Mgstl-RA, mib1, Mic26-27, mIF2, mip120, Mipp1, Mitf, Mkrn1, mld, mld-RA, mms4, mnb, Mob4, mod(mdg4), modSP, Mp,
Mpcp2, Mps1, mrj, mRpL1, mRpL13, mRpL20, mRpL33, mRpL34, mRpL40, mRpL50, mRpL54, mRpS11, mRpS29, mtd, mthl3, mthl9, Mtp, Mtpalpha, mts, mtSSB, Mur11Da, muskelin, Myd88, N, Naa20B,
Nadk1a, Nadk1b, nahoda, nahoda-RB, NANS, NaPi-III, ND-15, ND-49, ND-B8, Nedd8, nej, Nemp, nemy, Nepl4, Nhe2, Nhe3, NijB, nod, nolo, nonA, nonA-l, norpA, Nost, Np, Npc2b,
Nprl3, Nrd1, nrv2, Ns1, NSD, Nsun5, Nthl1, nuf, nuf-RB, nwk, nwk-RA, nxf4, Oat, Oatp30B, Oatp30B-RC, obe, Obp56b, obst-A, Ogdh, olf413, Opa1, opa1-like-RA, opm, Or59a, Or67b,
Or71a, Orai, Orcokinin, Oseg5, ova, ovo, P5cr-2, Paip2, pall, pan, Panx, par-1, Pc, pcx, Pde6, pdgy, Pdi, PDZ-GEF, Pen, Pfdn4, Pfdn5, Pgant1, Pgi, PGRP-SC2, PGRP-SD,
PhKgamma, PhKgamma-RA, Pi3K68D, PIG-B, PIP4K, pippin, Pits, pk, Pka-C3, pkaap, Pkn, Plp, PMCA, PMP34, Pms2, PNPase, Poc1, PolI, Polr1B, Pomp, pon, Pp1-87B, Pp2B-14D, Pph13, ppk5,
PpV, prage, PRAS40, primo-1, Prip, Prosalpha5, Prosap, Prtl99C, Prx2, psq, Ptp52F, Ptpmeg, Ptpmeg2, Ptth, puc, Pur-alpha, Pus7, Pvr, Pvr-RA, Pvr-RF, pzg, QIL1, r, Rab2, Rab26,
RabGGTa, Rack1, rad50, Raf, RAF2, Rala, RanBPM, raskol, raw, Rbcn-3B, Rca1, Rcd-1, Reck, ref(2)P, Reg-2, Remo, Reph, Rfk, rho-6, rho-6-RB, RhoGAP100F, RhoGAP15B, RhoGAP15B-RB, RhoGAP93B, rictor,
Rlip, Rme-8, Rme-8-RA, Rnf11, RNF220, ro, robo-RB, robo1, Roe1, RpL27A, RpL29, RpL30, RpL34a, RpL36A, Rpn10, Rpn6, Rpp14a, Rpp30, RpS10a, RpS11, RpS15, RpS15Ab, RpS2, RpS23, RpS3,
RpS4, RpS7, RpS9, Rpt6, Rpt6R, Rrp47, Rsbp15, Rsph3, RtcB, rtv, Rubicon, RyR, S6KL, sac, Saf-B, Sap-r, Sar1, Sbp2, scaf, sced, Scp1, scramb1, sdt, sdt-RB, Sec20,
Secp43, Septin1, Serinc, Sfxn2, Sgf29, Sgs3, shg, Shmt, shot, side-II, Sik3, Sin3A, SkpB, skpB-RA, sktl, SLO2, SmE, Smg5, Smg6, Smyd4-4, Snap24, Snp, sNPF, Socs36E, solo,
Sos, Sox102F, sp3, spd-2, spen, spir, spirit, Spn, spn-A, Spn-RA, Spn28Db, Spn77Bb, SPoCk, SPoCk-RC, SppL, spz6, SREBP, Srr, Stip1, stmA, Stoml2, Su(fu), sub, Sur-8, sut3,
Svil, Sxl, Syb, Syn2, Syn2-RE, Syx16, T48, tacc, tacc-RA, tacc-RE, Taf1, Taf11, Tak1, Tbc1d15-17, Tbce, Tdg, Teh1, Tep3, TER94, TfIIS, Tgi, THADA, Thd1-RA, Tim17b1, Tis11,
Tlk, tlk-RC, Tm1, Tmem214, TMS1-RA, toc, toc-RF, Tom20, Tomosyn, Top2, tow, Tpc1, Tpi, Tpst, trbd, Treh, Trissin, trmt10a, Trmt61, Trpm, Trx2, Try29F, Tsp39D, Tsp66E, Tsp96F,
tub, tud, tw, twit, tzn, U2af38, Uba1, Ubc6, UbcE2H, Uch, Uev1A, Ufd1, Ugt316A1, Ugt36F1, UK114, Ulp1, Unc-115a, unc-119, unc-5, und, Unr, upSET, UQCR-C2, UQCR-Q, uri,
Use1, ush, uzip, vari, vari-RB, vas, Vav, VhaAC39-2, VhaPPA1-1, viaf, vls, Vm32E, Vps45, Vrp1, Vrp1-RE, Vsp37A, waw, Wdr62, wgn, wus, Xpac, Xport-A, Xport-B, yki, YL-1,
yrt, ZC3H3, zip, Zip102B, Zip89B, Zip99C, Ziz
